Gene list: MP_RETINA_GANGLION_CELL_DEGENERATION
Species: Mus musculus
Database: MSigDB 2026.2.Mm, Mammalian Phenotype Ontology
Description: degeneration or loss of ganglion neurons located in the innermost nuclear layer of the retina of that receive visual information from photoreceptors via various intermediate cells such as bipolar cells, amacrine cells, and horizontal cells; axons from these cells form the optic nerve and connect mainly to the lateral geniculate nucleus (LGN) and to the suprachiasmatic nucleus in the brain
Exact source: MP:0008067

Members (18):
- Ntrk3 (neurotrophic tyrosine kinase, receptor, type 3)
- Grn (granulin)
- Trim2 (tripartite motif-containing 2)
- Ppt1 (palmitoyl-protein thioesterase 1)
- Lgr4 (leucine-rich repeat-containing G protein-coupled receptor 4)
- Prickle3 (prickle planar cell polarity protein 3)
- Optn (optineurin)
- Sh3pxd2b (SH3 and PX domains 2B)
- Aifm1 (apoptosis-inducing factor, mitochondrion-associated 1)
- Fasl (Fas ligand)
- Asic3 (acid-sensing ion channel 3)
- Lrp5 (low density lipoprotein receptor-related protein 5)
- Pou4f2 (POU domain, class 4, transcription factor 2)
- Prss56 (serine protease 56)
- Mettl23 (methyltransferase like 23)
- Opa1 (OPA1, mitochondrial dynamin like GTPase)
- Bcl2 (B cell leukemia/lymphoma 2)
- Pdgfrb (platelet derived growth factor receptor, beta polypeptide)
